Organism: Homo sapiens
Source: Harmonizome dataset DISEASES Text-mining Gene-Disease Association Evidence Scores 2025
Set type: disease
Association: gene-disease associations from automated text-mining of biomedical literature
Measurement: association by text-mining

Genes (413):
CRP, TNF, CD4, SERPINA1, CD8A, OTULIN, TNFRSF8, TIA1, IFNG, NCAM1, PSMB8, MLLT1, NOD2, ACE, IL6, IL1B, PRTN3, PSMA3, PSMG2, CD5, IL17A, IL10, PSMB4, IFNA1, IFIH1,
IL2, GZMB, CD7, HLA-DRB1, CD68, MPO, MEFV, PRF1, CD2, IL1A, ELANE, ALK, CRBN, POMP, IL4, TRIM21, ADA2, HLA-B, UBA1, CXCL8, HAVCR2, TNFAIP3, RNF31, GPT, IL23R,
IL3RA, ALB, BRAF, IL18, PSMB9, IFNA16, IFNA10, IFNA8, IFNA13, IFNA14, IFNA21, IFNA2, IFNA7, IFNA6, IFNA5, IFNA4, IFNA17, MVK, IFNB1, JAK1, TNFRSF25, IL5, RBCK1, FOXP3, CD1B,
PSMB10, PSTPIP1, TRNT1, IL22, MORC3, TLR2, TNFRSF1A, CXCL10, CD1E, UNC13D, KLRC4, GATA2, STAT1, NLRP3, CTLA4, CSF3, IL12RB2, CD1A, RNASEH2B, PSMD12, SAMHD1, CD1D, SAMD9L, CD1C, CD163,
HSPD1, TGFB1, NFKB1, IKZF3, SSB, MME, CD19, SDHD, C3, TLR4, SHARPIN, STXBP2, ANXA11, LACC1, FCGR3B, CD34, STX11, CSF2, ERAP1, CARD14, FCGR3A, MADCAM1, TRIM33, CKMT2, CKB,
CKMT1B, ICAM1, TLR1, CKM, PSMC3, STAT3, BCL6, IL36R, IL1RN, STING1, RNASEH2C, SPN, FUT4, IL13, RIPK2, IKBKG, AGPAT2, SNRNP70, CD80, IKZF1, GPT2, STAT4, CXCL13, PSMB7, CASP1,
CD28, F3, TLR9, B2M, CD274, CD79A, BTNL2, PSMB1, RIPK1, ZUP1, PTPRC, NLRP12, TRAF3IP2, DUSP22, JAK3, RNASEH2A, CCL2, CR2, CLEC4C, PTH, IL12RB1, F2, TPMT, BSCL2, DDB1,
PDCD1, JAK2, CD86, IL15, INS, ADA, IL17F, NLRC4, PLIN1, ASPG, CAVIN1, LEP, BTK, ATG16L1, TYK2, SELE, KIT, IRF4, LOC102723407, DYNLT1, IL36RN, PLCG2, TNFSF13B, B3GAT1, MX1,
GZMM, CXCR3, SERPINB1, SRSF6, CYLD, ISG15, IL2RA, SH2D1A, HLA-DQA1, CXCL9, CIDEC, NELFCD, CTSG, HLA-A, PIK3C2A, SLC11A1, MTOR, MYD88, CCR5, CD207, SLC29A3, CARD9, LPIN2, ITK, CD52,
IL23A, TET2, LTA, TP53, AIRE, CD27, C4A, BCL2, CD40, ATP12A, ICOS, ATP4A, AP1S3, HLA-DQB1, POMC, IRF3, ABL1, PAX5, ELN, CHIT1, CD38, TBX21, FASLG, LMNA, CCL5,
PACRG, SAA1, USP18, STAT5B, CD40LG, CCL4, SELL, PTX3, SAMD9, NFKBIA, CCL3, ADAR, ITGAX, PGM1, TLR3, RORC, VCAM1, TOR1A, IL1R1, CARD11, PIK3CD, HLA-DQA2, ORM2, REL, IRGM,
LTF, RBX1, TNFSF15, LSM11, GATA3, ZMPSTE24, CTRB2, SYK, TLR6, TLR7, CTRB1, AKT1, CCR1, HP, ORM1, LCK, IFNAR1, SDC1, EXOSC10, IL33, IL7, CUL4A, XIAP, ITGB2, TNFRSF10A,
NPM1, CCR6, CCRL2, PRDM1, FCGR1A, SAA2, PIK3CG, SERPING1, S100A12, PECAM1, CD276, ZNF7, ITGAM, CEACAM5, CCDC122, APOH, MYC, TMBIM4, PPARG, BCL10, ITGAE, PXDNL, PXDN, SPATA2, PIK3CB,
NGLY1, IRF8, DHFR2, CCR7, PIK3CA, THBD, IFI44L, CTRL, DNTT, SOCS1, DOCK8, SERPINC1, NUDT15, ITGAL, CDIPT, CD69, ACE2, TBK1, CASP8, NFKB2, LYST, MMP9, DNMT3A, RAB27A, KIR3DL2,
FAS, PNLIP, LRBA, UCHL1, COL17A1, RELA, ZAP70, S100A9, MUC1, DHFR, KMT2D, NLRP1, BCR, CLCA2, TNIP3, CASP3, CGAS, DSG3, IL9, TCL1A, IFNK, TRIM24, SIGLEC1, CYP3A4, IFNAR2,
NOD1, CXCR5, MAVS, CSNK1A1, ACKR2, MEIS2, MALT1, LILRA2, FGF2, CCL17, CXCL11, RHOA, DSG1, CHUK, AFP, CCR3, GAPDH, IRAK4, SAE1, HLA-C, TRADD, MGP, EGFR, PTGS2, IFI27,
RIPK3, IDO1, TIMD4, LY75, RO60, LY75-CD302, PSMB11, CXCR4, PLCG1, TPO, CTNNB1, IL10RA, AP3B1

Gene list: Panniculitis
